Organism: Mus musculus
Source: Enrichr library MGI Mammalian Phenotype 2017
Set type: genes associated with a phenotype

Genes (26):
- Capn3 (calpain 3)
- Pomgnt1 (protein O-linked mannose beta 1,2-N-acetylglucosaminyltransferase)
- Sgcd (sarcoglycan, delta (dystrophin-associated glycoprotein))
- Tln2 (talin 2)
- Maml1 (mastermind like transcriptional coactivator 1)
- Chkb (choline kinase beta)
- Dag1 (dystroglycan 1)
- Dtna (dystrobrevin alpha)
- B4gat1 (beta-1,4-glucuronyltransferase 1)
- Ttn (titin)
- Trim32 (tripartite motif-containing 32)
- Itga7 (integrin alpha 7)
- Scyl1 (SCY1-like 1 (S. cerevisiae))
- Sgca (sarcoglycan, alpha (dystrophin-associated glycoprotein))
- Sgcb (sarcoglycan, beta (dystrophin-associated glycoprotein))
- Des (desmin)
- Sgcg (sarcoglycan, gamma (dystrophin-associated glycoprotein))
- Tnfsf11 (tumor necrosis factor (ligand) superfamily, member 11)
- Dmd (dystrophin, muscular dystrophy)
- Zmpste24 (zinc metallopeptidase, STE24)
- Lmna (lamin A)
- THUMPD3-AS1
- Lama2 (laminin, alpha 2)
- Cav3 (caveolin 3)
- Syne1 (spectrin repeat containing, nuclear envelope 1)
- Scn8a (sodium channel, voltage-gated, type VIII, alpha)

Gene set: MP:0000752 dystrophic muscle
